Endocytic vesicle
Homo sapiens, Enrichr library Jensen COMPARTMENTS

Set type: proteins located in a subcellular compartment
Resource: http://compartments.jensenlab.org/

Genes (241):
HSP90AA1 ATG14 RAB34 RAB8A SMO SCGB3A2 AP1M2 RABEP1 UBB RAB9A ITGB5 SRGAP2 RAB32 APOB ROR2 PTCH1 NOSTRIN FLOT2 CUBN STX7 CPNE6 HPX RAPGEF6 HLA-C UNC93B1
EHD3 AP1S2 TLR7 ANXA3 EGFR DRD3 WNT7B HLA-E DLG4 CD207 FMNL1 FCGR1A SFTPC STAB2 HBA1 CACNG4 HLA-DRA WLS NRXN1 AMN HSP90B1 GPR161 ATP6V0E1 ATP6V0D2 CYBA
ATP6V0A4 MARCO CAMK2B ITSN1 CORO1A CD163 MDM2 TCIRG1 EPN2 PIK3C3 AP1B1 RPS27A KIF5B CALR RAB20 RAB11FIP1 CD74 RAC2 SPARC HLA-F RILP RAB11B RAB8B CAMK2G PICK1
RAB22A ANXA11 ATP6V0E2 DYSF WNT1 SFTPB TF HP STX6 NLGN3 ATP6V0A1 TLR6 STAB1 SAA1 CACNG2 RAPGEF2 ATP6V0B APOA1 LAMP2 CD2AP AP2S1 LMBRD1 CD9 SFTPA2 NCF4
RAB5C CYBB GRIA4 SYT7 AP1G1 MSR1 RAB38 TLR1 ATG12 SGIP1 HBA2 TLR9 SLAMF1 ATP6V0C SFTA3 PLD1 DNM2 NCF2 ECPAS ADAM8 HBEGF SFTPA1 RAB7A GRIA3 AMBRA1
WASL CAMK2D GRIA2 AP2B1 HLA-G BECN1 NOS3 NCF1 SCARB1 MTSS1 LRP1 AP1S3 GIPC1 DRD2 AP1M1 CAMK2A RAB14 VAMP7 LTF RAB35 CD36 RAB11FIP4 HLA-DPB1 LRP2 HLA-DRB1
RAB43 TLR2 ARF6 PIK3C2B ATG5 IRGM FFAR4 SYT11 HYOU1 HLA-DQA2 SFTPD AP2A1 RAB11A FCGR1BP TIRAP RAB39A SCARF1 AP2M1 WNT3 GOLIM4 WNT5B OCRL CLCN3 B2M INPP5B
HLA-DPA1 INPP5F AMOT CLVS2 DAB2IP EPS15 HLA-DRB5 FZD4 OCLN UBC SH3GL2 ARRB2 GRIA1 HLA-B MYO6 FZD5 CTLA4 WNT5A LAMP1 WNT4 RAB5A AP2A2 SLC11A1 UBA52 HSPH1
SYK RAB31 WNT3A RAB23 WNT6 SNX3 CACNG8 RAB17 SH3KBP1 HLA-A STX12 WNT7A RAB10 CLVS1 SLC18A3 CLTC AP1S1 ABCA1 COLEC12 FZD2 C3W5P5 TYRP1 RAB5B DVL2 PIK3R4
RAB13 IGF2R APOE RAB9B CACNG3 DMBT1 ITGAV DPP4 LDLR CAV1 HYAL2 ATP6V0D1 HBB ATP6V0A2 UVRAG PLEKHG5
